Organism: Homo sapiens
Source: Enrichr library PheWeb 2019
Set type: genes mapped to variants associated with a trait
Resource: http://pheweb.sph.umich.edu/

Genes (19):
CLDN14, KLF5, PRMT6, SNX25, GDA, MYOM1, RANBP6, HSDL2-AS1, OAS3, CDH12, KCNJ3, RPH3A, LSAMP, TIPRL, STC1, ERCC4, SFPQ, KIAA1958, HSDL2

Set: Osteopenia or other disorder of bone and cartilage
